Organism: Homo sapiens
Source: CellMarker 2.0
Tissue: Bladder
Condition: Bladder Cancer

Marker genes (3):
- FLT1 (fms related receptor tyrosine kinase 1): experiment (PMID 34385456)
- PECAM1 (platelet and endothelial cell adhesion molecule 1): reported as CD31; experiment (PMID 33033240)
- VWF (von Willebrand factor): experiment (PMID 34385456)

Cell type: Endothelial cell, Bladder, Bladder Cancer
Cell Ontology: CL:0000115
Papers: Single-cell RNA sequencing highlights the role of inflammatory cancer-associated fibroblasts in bladder urothelial carcinoma. Nature communications 2020 (PMID 33033240) | An N-Cadherin 2 expressing epithelial cell subpopulation predicts response to surgery, chemotherapy and immunotherapy in bladder cancer. Nature communications 2021 (PMID 34385456)
